Nrl (neural retina leucine zipper gene)
Mus musculus, TFLink, small-scale evidence

Targets (11):
- Kcnv2 (potassium channel, subfamily V, member 2): inferred by curator [TRRUST]; PMID 24664678, 29087512
- Mef2c (myocyte enhancer factor 2C): inferred by curator [TRRUST]; PMID 21715356, 29087512
- Nr2e3 (nuclear receptor subfamily 2, group E, member 3): inferred by curator [TRRUST]; PMID 29087512, 18294621
- Pde6a (phosphodiesterase 6A, cGMP-specific, rod, alpha): inferred by curator [TRRUST]; PMID 29087512, 15001570
- Pde6b (phosphodiesterase 6B, cGMP, rod receptor, beta polypeptide): inferred by curator [TRRUST]; PMID 29087512, 12566383
- Ppp2r5c (protein phosphatase 2, regulatory subunit B', gamma): inferred by curator [TRRUST]; PMID 21078119, 29087512
- Prph2 (peripherin 2): inferred by curator [TRRUST]; PMID 20447394, 29087512
- Rbp3 (retinol binding protein 3, interstitial): inferred by curator [TRRUST]; PMID 29087512, 15277472
- Rho (rhodopsin): inferred by curator [ORegAnno, PAZAR, TRRUST]; PMID 26578589, 15277472, 18971253, 29087512, 12566383
- Rnf7 (ring finger protein 7): inferred by curator [TRRUST]; PMID 10336455, 29087512
- Sag (S-antigen, retina and pineal gland (arrestin)): inferred by curator [TRRUST]; PMID 10336455, 29087512
